microRNA set: mir-320
Organism: Rattus norvegicus
Source: miEAA, miRBase Family precursor

microRNAs (1):
- rno-mir-320
